microRNA set: regulation of translational initiation (GO:0006446)
Species: Mus musculus
Database: miEAA, GO Annotations indirect mature

microRNAs (38):
- mmu-miR-574-3p
- mmu-miR-466f-3p
- mmu-miR-466o-5p
- mmu-miR-150-5p
- mmu-miR-6908-3p
- mmu-miR-466q
- mmu-miR-466o-3p
- mmu-miR-5127
- mmu-miR-466i-3p
- mmu-miR-1195
- mmu-miR-466b-5p
- mmu-miR-24-3p
- mmu-miR-3089-5p
- mmu-miR-329-3p
- mmu-miR-3473c
- mmu-miR-297b-5p
- mmu-miR-340-5p
- mmu-miR-362-3p
- mmu-miR-7a-5p
- mmu-miR-1942
- mmu-miR-3106-5p
- mmu-miR-30e-5p
- mmu-miR-467f
- mmu-miR-466m-3p
- mmu-miR-532-3p
- mmu-miR-342-3p
- mmu-miR-669c-3p
- mmu-miR-19b-3p
- mmu-miR-297c-5p
- mmu-miR-3474
- mmu-miR-466c-5p
- mmu-miR-546
- mmu-let-7b-5p
- mmu-miR-343
- mmu-miR-511-3p
- mmu-miR-3092-3p
- mmu-miR-34b-5p
- mmu-miR-297a-5p
